# DMRT2 (doublesex and mab-3 related transcription factor 2)

Organism: Homo sapiens
Source: ChEA3 tissue library, lung
Content: genes co-expressed with the factor in samples of this tissue

Co-expressed genes (300):
TAS2R38 TAS2R42 GNAT3 RP11-434C1.4 CBLN2 MSTN TAS1R3 TRPM5 IGHVII-60-1 OLIG2 IRAG2 GAL RGS13 TAS2R8 PRB2 BMX ASCL2 SLC6A10P PCDHB5 H2BW1 TAS2R10 PLEKHG5 FOXI1 ESPN RP11-83M16.4
KCNIP4 KCNB2 MTMR2 APOBEC1 NMU DDX55P1 HEPACAM2 HOXC5 CHAT SEC14L1 PELI2 RASSF6 IGSF21 AVIL POU2AF2 RP11-640N20.6 COL27A1 RP11-434C1.5 ABCB10P1 ANKRD63 RAD21 YWHABP1 MTSS1 TMEM132D SIX2
ATAD2 DUX4L27 PLCB2 NRXN3 BCRP9 KCNH1 LRRN2 ZFP42 RBM38 UBE2QL1 EMILIN3 ABCC8 RP4-595K12.2 TNFRSF25 RHOU STYK1 THAP12 DCAF12L2 FECH UBTFL10 KLHL29 CSH2 KCNQ4 AC136616.1 OR5BH1P
ZHX1 TBX1 OR4N4 IGHVII-65-1 ADAMTS3 TBX3 PARD3B PCDHB4 PARP1 MN1 PRDM13 NKAIN2 DSCC1 DLL1 BCL2 GRIK5 ESPNP RP11-834C11.12 KCNH3 GID8 POU2F3 NBPF4 PLEKHG4 ACAP3 ZNF512B
EPHA7 CDH4 NUDCD1 CLPSL2 SLC41A1 BX842568.2 FAM43B ZNF729 PROX1 JRKL LRATD2 OLIG1 CHN2 SRCIN1 VSTM5 UBTF PKP1 EPOP SKOR1 FAR1 DMRT3 PLPPR1 ZCCHC12 RPRM GABRG2
RPL7AP28 SQLE ILF3 TENM4 RGS21 LONRF1 TIMCCP1 DLG1 ADD2 IL1RAPL2 B4GALNT4 RP11-313C15.2 NOC2L HMGN5 HOXD13 SNRPCP18 RTL9 ZNF692 YBX3 UCKL1 NKX2-4 TAF4 B3GALT2 KTN1 CTAGE4
JAG2 RP11-107P7.1 CERS6 GNG13 DENND11 TCAM1P LIG1 ACSL4 CBS TMEM74 TAS2R7 PHF14 HAUS1P3 PRR5-ARHGAP8 MARK1 UGT1A12P RPSAP69 OR7E83P WASH7P TDG ENAH BCAT1 CSH1 FCHSD2 VWDE
KRT40 GSR MLLT6 NUP160 RP11-434C1.6 AC080125.1 TOPBP1 RCC2 UCHL5 GALNT14 MALT1 SMIM10L1 ATL2 GOLGA2 RP11-656G20.1 CEP57 SLC17A9 ZNF74 RIMBP2 SPRR2A LBR ATAD3A ISM2 DDIAS HES2
PDCL2 TEX14BP PHF20L1 ATAD3B DERL1 ARNT2 GNB1 DOP1B PIK3C2B RP11-415I12.2 SOCS7 AC018641.7 RP11-555K2.2 KDM1A TESMIN C1orf115 ARFGAP1 FGF6 SLC6A8 GMCL1 HMGB1P1 PVR ANO9 TUNAR CH507-9B2.5
SRPK1 TAF2 PAK2 ATXN7L3B PCDHB14 PHLPP1 KAZN CHODL KIF26B KCNJ11 HDAC2 RIC8B SRRT SPRR1A TMEM178B ZNF853 GALNT13 SRP9 CCDC82 LTK ZNF572 PAK6 CDK6 RP11-448K10.1 RP11-313I2.13
MRPS35P3 TBC1D3D PTPRZ1 TAS2R5 RAPGEFL1 POLE PCDHB8 SPRR3 CASZ1 RGPD1 GPAT2 RECQL4 KIF1A KAT2A MAGEF1 TET3 SYNCRIP RAB6A CHRNA9 TBC1D3L COCH TAS2R60 ARHGEF34P FAM76B DKC1
CELF1 ATXN7L3 SCRIB VPS4B STRN4 SLC44A5 DVL1 NTRK2 SELENOI PTP4A3 RP11-20I20.1 CCNQP3 KRI1 HSPE1P12 ZNF664 SMYD2 ZIC3 SLC20A1P1 HNRNPM SNX18P8 KHDRBS3 RAG1 PIP4K2B TEAD2 TEX47
